Organism: Gallus gallus
Source: miEAA, miRBase Seed family mature

microRNAs (1):
- gga-miR-1680-5p

microRNA set: UCCUCCU
